microRNA set: GO0048471 perinuclear region of cytoplasm
Species: Mus musculus
Database: miEAA, miRWalk GO mature

microRNAs (55):
mmu-miR-24-3p, mmu-miR-1a-3p, mmu-miR-20a-5p, mmu-let-7e-5p, mmu-miR-758-3p, mmu-miR-190a-5p, mmu-miR-503-5p, mmu-miR-124-3p, mmu-miR-103-3p, mmu-miR-297a-5p, mmu-miR-181b-5p, mmu-miR-21a-5p, mmu-miR-26a-5p, mmu-miR-19b-3p, mmu-miR-30e-5p, mmu-miR-16-5p, mmu-miR-216a-5p, mmu-miR-541-5p, mmu-miR-135a-5p, mmu-miR-34b-5p, mmu-miR-200a-3p, mmu-miR-30a-5p, mmu-miR-155-5p, mmu-miR-206-3p, mmu-miR-125b-5p,
mmu-miR-136-5p, mmu-miR-29b-3p, mmu-miR-140-5p, mmu-miR-29a-3p, mmu-miR-7b-5p, mmu-miR-23a-3p, mmu-miR-25-3p, mmu-let-7b-5p, mmu-miR-107-3p, mmu-miR-29c-3p, mmu-miR-425-5p, mmu-let-7e, mmu-miR-96-5p, mmu-miR-362-5p, mmu-miR-9-5p, mmu-miR-181a-5p, mmu-miR-149-5p, mmu-miR-134-5p, mmu-miR-146a-5p, mmu-miR-145a-5p, mmu-miR-451a, mmu-miR-17-5p, mmu-miR-301b-3p, mmu-miR-223-3p, mmu-miR-324-3p,
mmu-miR-22-3p, mmu-miR-143-3p, mmu-miR-122-5p, mmu-miR-15a-5p, mmu-miR-340-5p
